Term: thoracic cancer
Species: Homo sapiens
Database: DISEASES (Jensen lab), knowledge channel; confidence from 1 to 5
Description: An organ system cancer located in the thoracic cavity that develops in the different types of cells within the lungs, as well as less common cancers of the esophagus, the trachea, or the chest wall.
Identifier: DOID:5093
Synonyms: thorax cancer
Parent terms: is a organ system cancer; is a Thoracic Neoplasms

Genes annotated directly: confidence 5, MedlinePlus (26):
ATM BARD1 BRCA1 BRCA2 BRIP1 CASP8 CDH1 CHEK2 CTLA4 CYP19A1 FGFR2 H19 LSP1 MAP3K1 MRE11 NBN PALB2 PTEN RAD51 RAD51C STK11 TERT TOX3 TP53 XRCC2
XRCC3
